CASKIN2 (Homo sapiens): relations recorded in MSigDB transcription factor motif sets

CASKIN2 has its expression controlled by ETS2; GTF2A1; GTF2A2; HNF1A; LEF1; MAZ; MYOD1; NRF1; PAX2; PAX5; REL; RELA; REPIN1; SMAD4; SP1; SP3; SPZ1; STAT4; STAT6; TCF3; TFAP4; VDR; ZIC1; ZIC2.